GO term: histone kinase activity
Species: Xenopus tropicalis
Database: Gene Ontology annotations
Description: Catalysis of the transfer of a phosphate group to a histone.
Identifier: GO:0035173
Parent terms: is a protein kinase activity; is a histone modifying activity
Child terms with annotated genes: histone H2A kinase activity (1); histone H3 kinase activity (3); histone H2AX kinase activity (1)
Aspect: molecular function
Evidence codes: IBA biological aspect of ancestor; IEA electronic annotation

Genes annotated directly (2):
- baz1b (bromodomain adjacent to zinc finger domain 1B): enables, IBA
- haspin (histone H3 associated protein kinase): enables, IEA

Further genes annotated to more specific terms (3):
aurkb dcaf1 prkcb
